Organism: Homo sapiens
Source: Harmonizome dataset DepMap CRISPR Gene Dependency
Set type: cell line
Association: gene-cell line associations by sensitivity of cell line to gene knockdown
Measurement: relative cell proliferation

Genes (270):
RALGPS2, FMC1, PSG9, TRIM11, LGALS7, OR11L1, SERPIND1, KNSTRN, PXK, RNF114, DOCK5, ACVR1B, DYNC1LI1, ARSG, PSG1, PSG4, OR7A5, KRTAP10-2, KSR2, TRPC4AP, B4GALT5, CCL18, ZNF74, ABRAXAS2, TNS3,
DGKD, ASF1B, OR52E8, ZBTB44, ZNF48, PSG8, PPP1CC, POTEF, FAM222A, PRAMEF11, REG1B, SCX, ABCC4, DNASE1L2, SPOP, OR2M4, USP17L10, SEPHS1, ZNF517, PLPPR1, SYNGR3, GPR4, BCAR1, CPSF4L, PHF14,
PSD2, PRR14, LCE3E, MTA1, UBE2D2, DCTPP1, TCEAL9, KRT37, KLHL22, ZNF219, TDRD9, ZNF827, F10, DOK7, TPCN1, CROCC, OR4S1, CCNF, OR51A2, IFNA2, CPEB3, SCRIB, SMR3A, KRTAP10-10, GNA13,
CMPK2, RBP7, LRRC26, PARVG, OR10Z1, PRAMEF1, CBARP, RIC8A, LKAAEAR1, INPP5J, SPATC1, KRTAP21-3, CORT, TBC1D10B, ZNF619, PSG6, CLEC5A, MEA1, PRSS57, IGFBP2, BRME1, OXCT2, KRT18, IFNA10, PTGER1,
NTHL1, OR13C2, TRIML1, OR2T8, DAPK3, UTS2R, CTAG2, AMN, ZNF768, SOX18, OR52I1, OR4K17, MSL2, LTB, GAP43, RESP18, MDFI, CLIP4, TMEM200B, DRAXIN, PRR23B, PRAMEF4, RETN, LMNB2, OR13C5,
HNRNPUL1, OR5L2, C1orf94, DYNC1LI2, PDIA3, GALP, LILRA5, SEPTIN5, SPTLC2, KLC1, TAS2R9, RHOXF2B, PRAMEF20, ELMO2, GP1BB, MMP21, CRAMP1, TEAD1, ZNF551, RTP2, TRIP13, SLC8A1, WBP1L, AMT, STAC,
SMIM20, KRTAP3-3, PDGFB, CARD9, SH2B3, OSBPL3, PSG11, KRABD5, BRICD5, IL9, SH2D5, NTNG1, CSRP2, TBPL1, IVD, NEUROG1, ZNF764, CEP85, AADACL4, SLC10A3, TBCCD1, KRTDAP, TNFAIP2, GABARAPL2, GPR176,
GFOD1, MARCHF2, SLC39A11, KMT2E, LPP, HOXD1, HMMR, ADAMTS2, ZNF124, UBALD2, LEFTY2, OR52K2, PLAUR, PDCD4, BEST1, RHOB, ST6GALNAC5, SRC, OR4C15, FBXO44, LCMT1, FN3K, DNAH6, CCL3, SCML4,
TMBIM6, DISP3, EBPL, GSC2, IST1, TSHZ2, SHANK1, OR1G1, PAK4, EML3, KLF10, CMC1, TCTA, HMGB4, MYO1E, DAB2IP, GOLT1A, SERPINA10, KRTAP9-8, ZBTB46, CCDC177, RFC1, VPS4A, PER1, TSPYL6,
AGAP9, ZBTB7A, ENTPD3, OR1E1, FAM25A, CACNA1H, ZNF674, PPP6R3, PRDM9, POTEE, GLYR1, SFTPA1, CEP112, ZFP37, NHSL3, GUCA2A, NT5DC3, CAB39, HCAR3, TLE5, ZP1, OR2T12, GPR26, CD300LB, CEP55,
LCE1D, COMT, KRT75, FLII, KDM4A, CCDC85C, ADCY7, FKBPL, KLHL36, EPN1, TRIM63, PAK6, CLEC4M, MFAP2, MTAP, NMUR1, TIPARP, CYP4B1, GSTT2B, OR10A4

Set: SNU410
cell line derived from pancreas (Cancer Cell Line Encyclopedia)
Link: https://depmap.org/portal/cell_line/ACH-000517
